Familial dyshormonogenetic goiter
Homo sapiens, DisGeNET, all sources

UMLS: C0342191
Class: Disease or Syndrome

Score 0.1 to 0.3 (3):
TG, TPO, DUOX2

Score below 0.1, mostly text-mined (8):
SLC5A5, TSHR, IYD, DUOXA2, HOXB3, SLC26A4, SLC26A7, CHNG3
